nutritional deficiency disease
Danio rerio, Alliance of Genome Resources disease annotations

A nutrition disease that is characterized by deficiency of a nutritional element, such as a vitamin, mineral, carbohydrate, protein, fat, or general energy content.

Identifier: DOID:5113
Synonyms: deficiency disease; deficiency diseases
Parent terms: is a Malnutrition
Child terms with annotated genes: Keshan disease (5); primary hypomagnesemia (7); iron deficiency anemia (39); protein-energy malnutrition (5); Zinc Deficiency (1); Avitaminosis (95); Protein Deficiency (5)
Evidence codes: IEA electronic annotation

Associated genes (49):
- vdra (vitamin D receptor a): implicated via orthology, IEA based on VDR (Hsa) | marker via orthology, IEA based on VDR (Hsa)
- cyp24a1 (cytochrome P450 family 24 subfamily A member 1): marker via orthology, IEA based on CYP24A1 (Hsa), Cyp24a1 (Rno)
- slc30a2 (solute carrier family 30 member 2): implicated via orthology, IEA based on SLC30A2 (Hsa)
- mthfr (methylenetetrahydrofolate reductase (NAD(P)H)): marker via orthology, IEA based on Mthfr (Rno)
- hmgcra (3-hydroxy-3-methylglutaryl-CoA reductase a): marker via orthology, IEA based on Hmgcr (Rno)
- igf1 (insulin like growth factor 1): marker via orthology, IEA based on Igf1 (Rno)
- mt-cyb (cytochrome b, mitochondrial): marker via orthology, IEA based on Mt-cyb (Rno)
- slc4a1b (solute carrier family 4 member 1b (Diego blood group)): marker via orthology, IEA based on Slc4a1 (Rno)
- agxtb (alanine--glyoxylate aminotransferase b): marker via orthology, IEA based on Agxt (Rno)
- bglapl (bone gamma-carboxyglutamate (gla) protein, like): implicated via orthology, IEA based on Bglap (Rno)
- insig2 (insulin induced gene 2): marker via orthology, IEA based on Insig2 (Rno)
- slc4a1a (solute carrier family 4 member 1a (Diego blood group)): marker via orthology, IEA based on Slc4a1 (Rno)
- vcam1b (vascular cell adhesion molecule 1b): marker via orthology, IEA based on VCAM1 (Hsa), Vcam1 (Rno)
- mtr (5-methyltetrahydrofolate-homocysteine methyltransferase): marker via orthology, IEA based on Mtr (Rno)
- sult2st1 (sulfotransferase family 2, cytosolic sulfotransferase 1): marker via orthology, IEA based on Sult2a1 (Rno)
- vcam1a (vascular cell adhesion molecule 1a): marker via orthology, IEA based on VCAM1 (Hsa)
- insrb (insulin receptor b): marker via orthology, IEA based on Insr (Rno)
- nadsyn1 (NAD synthetase 1): implicated via orthology, IEA based on NADSYN1 (Hsa)
- sod1 (superoxide dismutase 1, soluble): marker via orthology, IEA based on Sod1 (Rno)
- cahz (carbonic anhydrase): marker via orthology, IEA based on Ca2 (Rno)
- cyp1a (cytochrome P450, family 1, subfamily A): marker via orthology, IEA based on Cyp1a2 (Rno)
- dgat1a (diacylglycerol O-acyltransferase 1a): marker via orthology, IEA based on Dgat1 (Rno)
- dgat1b (diacylglycerol O-acyltransferase 1b): marker via orthology, IEA based on Dgat1 (Rno)
- il6 (interleukin 6 (interferon, beta 2)): marker via orthology, IEA based on Il6 (Rno)
- gc (GC vitamin D binding protein): implicated via orthology, IEA based on GC (Hsa) | marker via orthology, IEA based on GC (Hsa)
- cyp2r1 (cytochrome P450 family 2 subfamily R member 1): marker via orthology, IEA based on CYP2R1 (Hsa)
- agxta (alanine--glyoxylate aminotransferase a): marker via orthology, IEA based on Agxt (Rno)
- hamp (hepcidin antimicrobial peptide): marker via orthology, IEA based on Hamp (Rno)
- nsfa (N-ethylmaleimide-sensitive factor a): marker via orthology, IEA based on Nsf (Rno)
- sult2st3 (sulfotransferase family 2, cytosolic sulfotransferase 3): marker via orthology, IEA based on Sult2a1 (Rno)
- nr4a2a (nuclear receptor subfamily 4, group A, member 2a): marker via orthology, IEA based on Nr4a2 (Rno)
- vdrb (vitamin D receptor b): implicated via orthology, IEA based on VDR (Hsa) | marker via orthology, IEA based on VDR (Hsa)
- srebf2 (sterol regulatory element binding transcription factor 2): marker via orthology, IEA based on Srebf2 (Rno)
- slc39a13 (solute carrier family 39 member 13): marker via orthology, IEA based on Slc39a13 (Rno)
- cyp26a1 (cytochrome P450 family 26 subfamily A member 1): marker via orthology, IEA based on Cyp26a1 (Rno)
- sult2st2 (sulfotransferase family 2, cytosolic sulfotransferase 2): marker via orthology, IEA based on Sult2a1 (Rno)
- insra (insulin receptor a): marker via orthology, IEA based on Insr (Rno)
- ldlra (low density lipoprotein receptor a): marker via orthology, IEA based on Ldlr (Rno)
- cyp2y3 (cytochrome P450, family 2, subfamily Y, polypeptide 3): marker via orthology, IEA based on Cyp2c11 (Rno)
- si:zfos-411a11.2 (si:zfos-411a11.2): marker via orthology, IEA based on Cyp2c11 (Rno)
- dhcr7 (7-dehydrocholesterol reductase): implicated via orthology, IEA based on DHCR7 (Hsa)
- nsfb (N-ethylmaleimide-sensitive factor b): marker via orthology, IEA based on Nsf (Rno)
- cbsb (cystathionine beta-synthase b): marker via orthology, IEA based on Cbs (Rno)
- cbsa (cystathionine beta-synthase a): marker via orthology, IEA based on Cbs (Rno)
- slc34a1b (solute carrier family 34 member 1b): marker via orthology, IEA based on Slc34a1 (Rno)
- hmgcrb (3-hydroxy-3-methylglutaryl-CoA reductase b): marker via orthology, IEA based on Hmgcr (Rno)
- ldlrb (low density lipoprotein receptor b): marker via orthology, IEA based on Ldlr (Rno)
- nr4a2b (nuclear receptor subfamily 4, group A, member 2b): marker via orthology, IEA based on Nr4a2 (Rno)
- cyp27b1 (cytochrome P450 family 27 subfamily B member 1): implicated via orthology, IEA based on CYP27B1 (Hsa) | marker via orthology, IEA based on CYP27B1 (Hsa)

Further genes annotated to more specific terms (129):
abcd4, ahcy, alp3, alpi.1, alpi.2, apcs, apoea, apoeb, appa, appb, atp1a1a.1, atp1a1a.2, atp1a1a.3, atp1a1a.4, atp1a1a.5, atp1a1b, atp1a2a, atp7a, avp, bglap, btg1, c1qa, calr3a, ccl35.2, ccl38.1,
ccl38.6, cd40lg, cfl1, clcn5a, clcn5b, cldn19, cnnm2a, cnnm2b, cox4i1, crp3, crp4, crp6, crp7, cth, cthl, cxcl8a, cxcl8b.3, cyp19a1a, cyp19a1b, cyp3a65, cyp3c1, dnmt1, dyrk1aa, dyrk1ab, ece1,
ednraa, ednrab, egf, f8, fam20ca, fam20cb, fgf2, fgf23, fosaa, fosab, g6pd, ggcx, gpx1a, gpx1b, gpx3, gria1a, gria1b, grin2aa, grin2ba, grin2bb, gsr, hcfc1a, hcfc1b, hp, icam3,
itga2.2, itga2.3, kat5a, kat5b, lipca, lmbrd1, mb, mbd2, mhc1uba, mhc1uma, mhc1zba, mhc1zca, mhc1zda, mhc1zea, mhc1zfa, mhc1zja, mmachc, mmadhca, mmadhcb, mtrr, ngfa, ngfb, osgep, oxt, phex,
pomca, pomcb, pon1, prdx1, ptgs2a, ptgs2b, pth1a, pth1b, rragd, si:ch73-208g10.1, slc11a2, slc19a1, slc19a2, slc19a3b, slc34a1a, slc39a4, slc40a1, slc46a1, sod2, tcn2, tfa, tfr1a, tfr1b, thap11, tnfa,
tnfb, trpm6, ttpa, zgc:194981
